# m1 part of parabrachialis pigmentosus

Organism: Mus musculus (genes given as human orthologs)
Source: Harmonizome dataset Allen Brain Atlas Adult Mouse Brain Tissue Gene Expression Profiles
Set type: tissue
Association: gene-tissue associations by differential expression of gene across tissues
Measurement: gene expression by in situ hybridization

High expression (728):
KBTBD2, APBA1, AKR1B1, SLC6A3, CHCHD1, LCLAT1, RMDN2, GHR, FOXA1, SLC46A2, HOXB2, NTSR1, NTF3, OR4D5, SDC2, DDX3X, SACK1D, EN1, GASK1A, CMBL, CHRNA1, COXFA4L3, QPRT, DNTT, GLYCTK,
ATP6V1G1, CNTNAP4, SIRT4, SLC10A4, TACR3, TADA2B, PTPRU, SDAD1, CCDC71L, AGK, SUFU, KCND3, TEDDM1, ZNF180, TBC1D4, HGD, PBDC1, SLC18A2, CCDC89, CHRNB3, SHCBP1, DAPK3, CCDC138, SLC39A4, ALDH1A1,
FTH1, NTN1, FDFT1, LRRC3B, LPCAT1, MSH3, PTGER4, RET, PLB1, TRIP11, SYCE3, SWSAP1, IDI1, RNF135, BPNT1, DBX1, TTC5, WDR11, DNA2, CCDC158, IFNK, MAP9, TMEM62, PARM1, BBS5,
MBD5, CFAP97, A1BG, PPM1N, AIDA, MOSPD2, EBPL, CHAF1A, DLGAP5, MMP23B, DENND2C, IGF2R, SLC9B2, CHRNA5, SCRG1, HAUS2, CDC6, RAI14, ATG2A, SAT2, FEM1B, HELQ, GLB1, TIMCC, MSMO1,
HACD1, MCTS1, CAND2, KLHL1, OR4Q3, GGCT, SMARCA1, SPRTN, CADPS2, ANKRD34B, XRCC3, UQCRFS1, ABRA, FAF2, USPL1, MCM8, IFIT1, GCH1, FAM185A, KANK4, C2CD4C, TPD52, SENP8, MBOAT1, MAPK1IP1L,
CEBPG, FZD2, CRYBG2, DLK1, DHPS, ACACA, BRCA2, LRRFIP1, HDAC11, PAPPA, EEF1E1, ZNF628, SEPTIN12, SEMA6D, CPNE1, DCAF11, NDUFAF2, MISO1, CASP9, BCL2, WASF3, CYTH1, VIPR2, GOLGA7, RIT1,
WDR25, DENND3, CTNNA1, BEND3, LIN28B, ANKRD34A, RIT2, FMNL3, ZMPSTE24, UGT3A1, NOL7, PRSS56, MROH7, CHCHD5, CCT7, AP1S3, SLC25A13, IGSF10, PLPP5, CARMIL3, GNAT2, ALX1, CISH, CHAF1B, GARNL3,
GARIN5A, WNT5A, PAX7, SEZ6L, MED19, CEPT1, CASR, RGN, TMEM127, TARM1, RCAN2, NAGS, RASA1, DDC, MCEMP1, ALPK3, SGCZ, PCDH9, NRARP, OR52H1, VIT, CMKLR1, IFI16, CYS1, PCDHGA2,
GPALPP1, SELP, PHYKPL, SRP14, MGAM, LIX1, REG3A, FBXO28, NSRP1, INTS12, CTBP1, IL36B, TAS2R16, GHSR, IRGQ, VHL, FIBIN, ISL2, MEA1, POM121L2, ATRIP, ABCG8, KCNH8, EPHB2, AK3,
LRRC55, COL19A1, SYT17, BMPR2, UTP14C, DNAJC25, EPM2A, GUCY2C, N4BP3, ZNF622, PCDHA2, HPSE2, CHRM5, RPL26, PPP3R2, DNAJC6, ARL6IP1, SLITRK4, AURKA, VSTM4, VAMP3, FAM50A, ADORA3, SLC37A2, PANX1,
TNN, SMTNL2, ZNF395, MCRIP1, MICU3, SPATA32, DCK, CTNNA3, TSTD1, VPS52, PRPF40B, SPG11, COLGALT2, CCDC8, NUP98, SAG, PLCXD2, NOXRED1, VCL, CYYR1, SLC35G2, PALMD, ST6GAL2, TMEM260, TBC1D2B,
CST3, ODF4, INVS, RSPH3, IBA57, IQCJ, RBMS3, CLINT1, ACTN2, CPXM1, STAT6, IFNLR1, COMMD2, RIGI, FAH, CCDC28A, TNFRSF10A, CAST, THOC5, ALDH3B1, LPL, KLF6, EQTN, IDH1, FAM184A,
DNAAF19, CBY3, FAM174C, EIF4G3, USP18, ARID4B, ACTR5, COL11A1, SERPINA11, ERCC5, SCN7A, DECR1, ONECUT1, NPBWR1, DCP1B, PDE8A, RAD51C, CASK, RUBCN, SYCE2, MAGEE2, HOXD8, B3GALT4, MAGEE1, GLRA2,
MYO15A, PLIN3, CLYBL, TUBA1B, CDS2, ANKRD11, DNMBP, CREBZF, VASH2, ITK, MPZL3, VPS51, SLC35F4, TEX35, CSRP3, GALC, RPL35, CHD5, NDUFA7, SYNGR3, ALDH1A3, MC3R, GFRA1, ADPRM, ADGRA3,
VEPH1, HGH1, XPC, FAM169A, TRPC6, DHX34, ACSL3, PNKP, PICK1, MINDY1, DNMT3B, MTX2, UAP1L1, VWA8, TFAP2D, ERBB4, TCP11L1, SERPINI2, CHRDL1, PRKX, SLC1A4, PRR5L, PATZ1, HIP1R, SGO2,
KCNG3, DISP1, DRAM2, PDZD7, SEPTIN3, ASNSD1, BCL2L1, PDILT, AP3M1, MARS2, NDNF, RPS14, STAT2, SGCD, PTPN14, LARP4, SMPX, CLRN3, PUSL1, EIF2B3, BBOF1, B3GALT1, HSDL1, SLC25A51, ACOX1,
MYRF, F2R, CNTN1, PRSS50, SNX25, LOC102723903, MOSPD3, ZNF585A, CABP4, NHS, RHOA, SLX4, G6PC3, TFPI, ENPP5, CHRNA7, MFSD12, TLE5, RHOJ, SLC16A5, BTBD7, BLOC1S5, P4HTM, CHCHD4, RNF222,
ZNF142, BARD1, UCHL3, SELPLG, DRD2, CEP70, NAPG, SLC49A4, CHCHD3, MRPS34, FABP5, TAOK2, P2RY13, USP9X, RNF224, KRT40, CRYBA2, TMEM186, PNOC, ZNF551, INSIG1, LTBP1, PIR, ZSWIM7, PTPN11,
HMCN1, SPTSSA, RRAGB, BIRC3, GML, CCT4, YES1, NHLH1, PMEL, TMC1, ESD, CDKN1B, PPP4C, NRIP2, ATAT1, GAS2L3, FAM3C, FBXW10, ACP6, MED28, ANKRD13D, SREBF2, HSPA13, GREM1, CRELD1,
SNX30, HEPHL1, AQP8, MRPL34, CFAP77, ZNF658, LRRN4CL, ANXA1, GYS1, ZNF879, TBATA, SEC24A, EN2, ANKRD6, CCNJ, AGTPBP1, TMEM61, SSR2, SLC17A8, GGA3, MCM3, SLIRP, PGM1, RAP1B, PRDX2,
CEP170, NUS1, SC5D, FBXO25, OGFOD3, NCF4, RPP40, DNPEP, OR2V2, RAB5C, ANXA9, TLE2, NIT2, ITIH1, PHF7, SERTAD4, PHB2, RASA2, DMAC2L, SPEN, TBCD, KCTD21, STON2, TM9SF4, CD180,
NRBP1, RAB34, MDM4, AGPAT4, METTL26, PGGHG, CNOT2, MYLK3, TWIST2, GTPBP8, CFB, CLPTM1L, DACH2, FOXD4, ARRDC2, ABHD10, TRMT10B, BCS1L, DARS1, CD69, MAST2, EIF3D, GTF2A1L, KDM2A, TMED10,
PPY, RPS10, OMP, FDPS, ANKRD60, GRP, IL36A, TSKU, QTGAL, CD3G, CDH13, AGTR2, FAM229B, GLI1, ZBTB49, C18orf32, DCC, CYP3A7, ZC3H12A, ERI1, ZNF618, COX7B, TEKTL1, ADGRV1, SYTL5,
NIPSNAP1, GABBR1, CIMAP1D, LSAMP, ERMP1, CYB561D2, ERO1A, SAYSD1, SLC25A42, BCAS1, RAP1GDS1, DCTN3, DYNC1I1, UBR4, RTN4IP1, C9orf85, PAX5, TMTC4, CLSTN2, SMPD1, RBM6, MFSD6, COPS6, GSX2, SRSF3,
RTL6, MIF, PLXNB3, SLC38A10, TMEM165, TAGLN3, TBC1D10C, CCDC171, PBRM1, HUS1, SLC7A7, SPCS1, ARL11, RCN2, FBXO3, POLR3K, EPHA3, OBI1, TRHR, PARN, TMPRSS12, TRIM24, UCK1, STX17, MRPS25,
SEPTIN10, KCNS3, TTYH3, RHOF, SMAD9, XIAP, PTDSS1, SMURF2, OR2C1, NSUN4, IL10RB, HGS, DAZAP2, TMEM208, LETM2, TRIM7, SSBP1, HAPLN2, CDC16, SLCO2A1, CCDC97, ZNF804B, MAN1B1, RAB44, RAB3C,
ADTRP, PRKDC, EID2B, PRSS42P, MIGA1, CYB5B, HDHD3, CHRNA4, NT5E, IL2RG, HIPK2, EBI3, RSBN1, FGF4, ZBTB41, RIC3, EIF3L, RAD51B, IQUB, DHRS1, FHIP2A, YEATS4, INPP5F, RPL37A, VAX2,
GLCE, XYLB, SLC6A4, CCDC18, PSAPL1, NSD2, PRMT7, SNCG, HMX3, ZBTB21, TPO, CLPTM1, RREB1, ZNF513, AKR7A2, NSUN6, TRMO, DRAM1, GNG11, C2orf42, LAMA3, CASC3, NR2E3, RRAGA, DCTN4,
SLAIN2, ANKK1, RAD50, TMTC3, OCRL, LIN9, RAMP2, OTX1, HDGFL3, SLCO3A1, CENPU, CHRNA3, CCT2, FASTKD2, TLL1, GRIP1, HJV, BST1, C1QL2, ANXA4, VCP, DNAJA3, BNIPL, TTF2, ART5,
KCNJ11, ARSA, C10orf88

Low expression (466):
SKA1, INAVA, ZDHHC18, DRC5, ITPRIP, FBXO46, TRIM71, HABP2, ANGEL1, PRKD3, SLC10A5, BAG4, RIBC1, SELENBP1, SLC9A3, MRPL41, GNG10, ATP10A, BCL2L11, TRAT1, INTS6, MAFB, LCMT2, PUS3, SSU72,
CENPK, ATP6V1G3, SPOCK1, MPEG1, STPG3, MAN2A2, ZNF608, MNMIP1, RUNX1T1, DNAAF5, ECHDC2, IZUMO1R, LCN8, RBFOX1, NOC4L, CCDC57, HOMER3, SPIRE1, PSMD8, FAM131A, SEPHS2, NASP, ADORA1, RNF20, LSR,
ARL13B, NHLRC3, ERP27, GLG1, PLSCR4, HIF1AN, LGR4, AP4S1, ADAM18, MEAF6, RASA3, ISLR2, CA7, OAS3, EPC2, NT5DC2, HTRA1, GM2A, NDP, FOXR2, MOB3C, CYP20A1, MYH3, SHBG, CENPT,
CCDC121, KLF8, C9orf50, PIEZO2, EIF2A, DNAH14, CZIB, PTBP3, HLF, JPT2, NAB2, FAM107A, APBA2, CTSW, SPATA46, PPP4R3B, MAP3K14, NEK3, GFY, TRMT13, CTU1, ZIC2, POLR3H, HEY2, ADAMTS13,
OPRD1, XPA, PRR3, ARL14, TENM4, SEMA6B, MAPK15, RGR, TBC1D2, FAM228A, SLC17A7, KCNMB1, ATP4B, TTC24, NINL, OR51F2, VAMP7, LPP, CRTC1, FIRRM, RILP, SQOR, DRC9, MRPL4, TRIP6,
IQGAP3, BTBD2, ITGB1BP2, PIK3R1, GZMA, MAPK14, SCYL3, FABP6, DDX3Y, JAZF1, P2RY6, PRKCD, NEUROD4, NFATC4, TSLIG3A, TRIM42, TBPL1, RALY, CALHM4, ADAM2, HIVEP3, IDE, MTERF1, TMEM267, ADGRG7,
KRT34, ANKRD13C, MLLT10, PEBP4, CELF5, CCHCR1, SLC41A1, LNX1, SSTR5, NPB, ADAM21, HYCC1, YAE1, MOS, ID2, KDM7A, CNFN, NFKBIZ, PPDPF, ADAMTS14, DDIT4, TARDBP, MTMR12, ARB2A, ZNF469,
CLEC4G, CSTPP1, KRT79, FGF9, GLB1L2, MSTN, TBC1D9, CA5B, TRIO, RFC5, METAP2, MAK16, LGALS4, LBR, LOC728763, AHR, SH3BP5, JMJD6, ROCK2, MCM5, MESP1, TXK, SYVN1, SLC17A5, KRT36,
MLEC, GPR63, ACP3, KLHL31, IL23A, TRAPPC1, SH3TC1, SORBS1, DDA1, NPR1, CA11, SPATA22, KRTAP15-1, HSF1, TMEM131, OBP2B, MSC, RBM44, SLC31A1, CIC, SPP2, SOX30, THRSP, LIMK1, TTPA,
GSTK1, SOCS6, KIF15, UCMA, CYB5D2, ARL13A, ROR1, WDR82, IFNA4, PNPLA1, PLEKHA4, ADGRD1, C4orf17, C15orf40, SLC25A45, XPO5, SUGP2, IFT43, NUDT22, CSTF1, ATL2, SLC41A2, RPUSD1, DISP3, RETREG3,
BCL9L, MTR, TMEM212, TBXA2R, PLEC, RAB4B, RPL37, SMYD4, ATP23, SLC6A2, ARMC3, TMEM273, CDYL, ACR, IL7, CCDC39, CPA2, ADH1C, ORMDL2, SCN11A, THYN1, SP3, GIT1, SPAG16, MS4A2,
PLCH2, KCNV1, CCR5, PIGK, MLF1, LHX6, SAXO2, ACADM, C7orf25, ADAMTS20, SRD5A2, CHRNA10, DUSP18, PPP3CA, FNDC3B, TBCCD1, EFCC1, SCNN1A, TOPORS, LAPTM5, HERC3, STC1, ISG20L2, FAM20A, ZSWIM8,
KCNS2, SHC4, FKBP5, WBP11, RGS14, DHRS7B, CFAP96, WDHD1, PRR29, CITED2, SDCBP2, CHST15, RBM46, HMX2, TOMM40, C5AR1, TMEM215, CAMK2B, TP63, SAPCD2, SAMD8, KLK10, C1orf210, DSCC1, ACTL7A,
HSD3B2, PLCB2, PDE7B, MAN2A1, KCTD17, FRAT2, CHST9, F7, PROZ, CRISPLD1, SF3A3, SPTBN4, SLC22A14, LACTB, FER1L5, GDPGP1, ACSM3, GAB3, SACK1C, ASGR2, FAM76B, IQCC, RTN4RL2, CNEP1R1, ZMYM1,
FOXS1, NAT14, WDR62, SLC34A2, TREML1, ASXL3, PRKCQ, CKAP2, LAP3, KRT27, RPL7L1, AMPD1, PRPF8, TBP, TMEM202, MRPL45, ADAM32, LDLRAD3, MYO7A, EVA1C, TMED6, NFAM1, ASTN2, TRPM7, PRKD2,
TNNC1, DTWD1, SCAMP2, C11orf68, NCR1, TCP11L2, CCDC14, LMNB1, OR51D1, TAX1BP1, INTS7, ZNF148, PRSS27, ABRAXAS1, ZDHHC24, VPS13B, SYCP2, NVL, RNFT1, LHFPL1, GRIN2C, MDFIC, LRP8, HARBI1, VPS45,
MIER2, ATP2B1, PPP2CA, GALNT17, ABTB2, GK, ERMAP, SNTB2, ZNF616, MYO18A, PRM3, CORIN, SYNJ2, ARL5B, SP110, ROBO3, ZNF408, BHLHA9, TREX2, CORO2B, PLPPR1, RNF141, GGN, CLPB, MYCL,
SKI, INF2, GALR3, PWWP2B, GKN2, GABRA5, RAPGEFL1, OXR1, DHRS7, ADGRB1, NUDT3, ARL14EPL, GRIN3B, WDR76, SAFB2, NT5C1B, RAMP3, GDNF, NEMP2, SUZ12, INPP1, SKA2, FRS2, SLC39A2, IRX6,
SORCS2, ZNF426, NDUFB4, SCUBE1, TXLNA, RGS4, MRPL53, COX7A1, VOPP1, NLRP10, PLA2G4F, MTA3, GBGT1, TRIM63, SPTLC3, CYTH2
